Organism: Mus musculus
Source: Mouse Genome Informatics, Mammalian Phenotype annotations of single-gene genotypes

Genes whose perturbation gives this phenotype (5):
- Unc5c (unc-5 netrin receptor C): Unc5c<rcm>/Unc5c<rcm> PMID:9550145
- Gabrb3 (GABRB3, gamma-aminobutyric acid type A receptor subunit beta 3): Gabrb3<tm1Geh>/Gabrb3<tm1Geh> PMID:17983671
- Chd7 (chromodomain helicase DNA binding protein 7): Chd7<Gt(XK403)Byg>/Chd7<+> PMID:29168327
- En2 (engrailed 2): En2<tm5.1Alj>/En2<tm5.1Alj> PMID:20081196
- Wwox (WW domain-containing oxidoreductase): Wwox<em1Mald>/Wwox<em1Mald> PMID:36828035

Further genes annotated to more specific terms (4):
- Arcn1 (archain 1)
- Mid1 (midline 1)
- Msx2 (msh homeobox 2)
- Zic3 (zinc finger protein of the cerebellum 3)

Phenotype: abnormal cerebellum vermis lobule morphology
any structural anomaly of the region of a cerebellar lobule that resides in the central section of the cerebellum between the two hemispheres; in humans, vermis lobule regions may be nearly continuous with the cerebellar hemisphere lobules dorsally but are separated by deeper longitudinal fissues in the ventral regions; in mammals, the vermis portion of the cerebellum has a foliation pattern along the AP axis that is distinct from the lateral cerebellar hemispheres
Identifier: MP:0009957
Parent terms: is a abnormal cerebellum vermis morphology; is a abnormal cerebellum lobule morphology
Child terms with annotated genes: abnormal cerebellum vermis lobule I morphology (1); abnormal cerebellum vermis lobule II morphology (2); abnormal cerebellum vermis lobule III morphology (3); abnormal cerebellum vermis lobule IV morphology (1); abnormal cerebellum vermis lobule IX morphology (2); abnormal cerebellum vermis lobule V morphology (2); abnormal cerebellum vermis lobule VI morphology (2); abnormal cerebellum vermis lobule VII morphology (2); abnormal cerebellum vermis lobule VIII morphology (2); abnormal cerebellum vermis lobule X morphology (1)
